WASF3 (Homo sapiens): relations recorded in curated interaction databases

WASF3 interacts with ABI1 (IntAct/BioGRID) [PMID 28514442, 33961781]; ABI2 (IntAct/DIP/BioGRID) [PMID 24357318, 28514442, 32296183, 33961781]; ACTB (HPRD) [PMID 10381382]; ACTG1 (BioGRID) [PMID 35271311]; ACTR3 (BioGRID/HPRD) [PMID 10381382]; AMZ1 (BioGRID) [PMID 33961781]; ARHGAP12 (BioGRID) [PMID 33961781]; ATP2A2 (DIP) [PMID 24357318]; BRK1 (IntAct/DIP/BioGRID) [PMID 24357318, 28514442, 33961781]; BSN (HPRD) [PMID 14734538]; BYSL (IntAct/BioGRID) [PMID 32296183]; CAMK2D (IntAct/BioGRID) [PMID 21988832]; CAPZB (BioGRID) [PMID 35271311]; CD47 (IntAct/BioGRID) [PMID 28514442]; CDIPT (DIP) [PMID 24357318]; CENPF (IntAct/BioGRID) [PMID 28514442]; CKS1B (IntAct/BioGRID) [PMID 32296183]; CMTR1 (IntAct/BioGRID) [PMID 28514442, 33961781]; CPNE7 (BioGRID) [PMID 33961781]; CYFIP1 (IntAct/DIP/BioGRID) [PMID 24357318, 28514442, 33961781]; CYFIP2 (IntAct/BioGRID) [PMID 26344197, 28514442, 33961781]; DST (DIP) [PMID 24357318]; EGFR (IntAct/BioGRID) [PMID 24658140, 25402006, 31980649]; ENG (IntAct/BioGRID) [PMID 31540324]; EPS8L2 (BioGRID) [PMID 33961781].
WASF3 interacts with FGFR1 (IntAct/BioGRID) [PMID 35384245]; FRA10AC1 (IntAct/BioGRID) [PMID 28514442]; GIT1 (HPRD) [PMID 12923177]; GRIP2 (HPRD) [PMID 12923177]; GTF2IRD1 (IntAct/BioGRID) [PMID 28514442]; HNF4A (BIND) [PMID 14988562]; HNRNPL (BioGRID) [PMID 28611215]; HOXB9 (IntAct/BioGRID) [PMID 28514442, 33961781]; HSPA5 (BioGRID) [PMID 27187154]; KANK2 (IntAct/BioGRID) [PMID 32296183]; KIAA1217 (IntAct/BioGRID) [PMID 28514442]; KIFC3 (IntAct/BioGRID) [PMID 32296183]; KRT18 (DIP) [PMID 24357318]; KRT19 (DIP) [PMID 24357318]; KRT8 (DIP) [PMID 24357318]; LCP1 (DIP) [PMID 24357318]; LIMA1 (DIP) [PMID 24357318]; LPP (IntAct/BioGRID) [PMID 28514442, 33961781]; MAPT (IntAct) [PMID 35063084]; MYO18A (DIP) [PMID 24357318]; NCK2 (IntAct/BioGRID) [PMID 26186194, 28514442, 33961781]; NCKAP1 (IntAct/DIP/BioGRID) [PMID 24357318, 28514442, 33961781, 35271311]; NHERF2 (IntAct/BioGRID) [PMID 28514442]; NHSL1 (DIP) [PMID 24357318]; NHSL3 (BioGRID) [PMID 33961781].
WASF3 interacts with OGFR (BioGRID) [PMID 33961781]; PCLO (HPRD) [PMID 14734538]; PIK3C2A (DIP) [PMID 24357318]; PIK3R1 (HPRD) [PMID 15826941]; PIK3R2 (HPRD) [PMID 15826941]; PPFIA1 (HPRD) [PMID 12923177]; PPFIA2 (HPRD) [PMID 12923177]; PPFIA3 (HPRD) [PMID 12923177]; PPFIA4 (HPRD) [PMID 12923177]; RAC1 (BioGRID) [PMID 31871319]; RASAL3 (IntAct/BioGRID) [PMID 32296183]; RIMS1 (HPRD) [PMID 12163476]; RYK (BioGRID) [PMID 21875946]; SUPV3L1 (IntAct/BioGRID) [PMID 28514442]; TIMM50 (IntAct/DIP/BioGRID) [PMID 24357318, 28514442]; TNIP2 (BioGRID) [PMID 27609421]; UNC13B (HPRD) [PMID 12163476]; VIRMA (BioGRID) [PMID 29507755]; WASF1 (DIP/BioGRID) [PMID 24357318, 35271311]; WASF2 (DIP/BioGRID) [PMID 24357318, 35271311]; WASHC3 (IntAct/BioGRID) [PMID 28514442]; WASL (BioGRID) [PMID 26344197]; WDR33 (BioGRID) [PMID 33961781]; YWHAB (IntAct/BioGRID) [PMID 28514442, 33961781]; YWHAE (BioGRID) [PMID 35271311].
WASF3 interacts with YWHAZ (BioGRID) [PMID 35271311].
WASF3 is in a complex with NCKAP1 (CORUM) [PMID 27432794]; RAC1 (CORUM) [PMID 27432794].